CGE_276, allen brain
Homo sapiens, Human Reference Atlas ASCT+B tables

Located in: gray matter of forebrain
Organ: allen brain
References: Siletti, Kimberly et al. 2022. "Transcriptomic diversity of cell types across the adult human brain." bioRxiv. https://doi.org/10.1101/2022.10.12.511898; https://doi.org/10.1101/2022.10.12.511898

Gene markers (2):
- SVEP1 (sushi, von Willebrand factor type A, EGF and pentraxin domain containing 1)
- VIP (vasoactive intestinal peptide)
